# delayed onset of mitotic spindle assembly

Organism: Schizosaccharomyces pombe
Source: PomBase single-locus phenotype annotations

A cellular process phenotype in which assembly of the mitotic spindle begins later than normal.

Genes whose perturbation gives this phenotype (3):
- csi1 (protein Csi1): csi1delta (deletion, microscopy) PMID:25253718
- csi2 (protein Csi2): csi2delta (deletion, microscopy) PMID:25253718
- dma1 (mitotic spindle checkpoint ubiquitin ligase Dma1): dma1+ (wild_type, Overexpression, Western blot assay) PMID:8978687

Identifier: FYPO:0004648
Synonyms: delayed mitotic spindle assembly; delayed onset of abnormal mitotic spindle assembly during vegetative growth; delayed onset of bipolar mitotic spindle formation; delayed onset of spindle assembly during mitotic cell cycle; delayed onset of spindle assembly during vegetative growth
Parent terms: is a abnormal mitotic spindle assembly
